Organism: Homo sapiens
Source: miEAA, miRTarBase mature

microRNAs (15):
- hsa-miR-1238-5p
- hsa-miR-1909-5p
- hsa-miR-3065-5p
- hsa-miR-421
- hsa-miR-4272
- hsa-miR-4658
- hsa-miR-4758-5p
- hsa-miR-505-3p
- hsa-miR-5089-3p
- hsa-miR-511-3p
- hsa-miR-6790-5p
- hsa-miR-7-1-3p
- hsa-miR-7-2-3p
- hsa-miR-7159-5p
- hsa-miR-8081

microRNA set: CBWD5
